Lung_Balko06_130genes
Homo sapiens, GeneSigDB

Table S3. Genes 51?180 of the gene signature of EGFR TKI sensitivity

Tissue: Lung
Study organism: Human
Platform: affy_U133A
Source paper: PMID 17096850, TableS31

Genes (130):
ADCY9, ADGRE1, ADGRG1, ADORA1, AMFR, APLP2, ARAF, ARF4, ARHGAP29, ARHGAP45, ARHGDIB, ARL2, ARRB2, ATP2C1, BCL10, BCR, BRAF, CAMK2G, CC2D1A, CD59, CDS1, CHUK, CREM, CSNK2B, CTNNBIP1,
CTR9, DAPP1, DDR1, DEF8, DGKD, DIXDC1, DKK1, DLL3, DPYSL3, DYNC1LI1, EGFR, EXT2, FKBP8, FYN, GABRA5, GNA15, GNAI3, GNAS, GPR87, GPRC5C, GRB14, GRK2, GTPBP1, HCAR3, HMOX1,
HS1BP3, IDE, IGBP1, IGFBP4, IL15, IL15RA, IL27RA, INSL4, IRS2, ITGA6, ITGAE, JAG2, KLRG1, LAMA3, LANCL1, LGALS3BP, LPAR6, MAP2K4, MAP2K6, MAP3K5, MAPK11, MAPK13, MAPK14, MMS19, NCF4,
NEDD9, NR4A1, NR4A2, NUDT4, OPN3, PDCD11, PDE10A, PDE1C, PIK3C2B, PIK3CA, PKN2, PLCB4, PRDM4, PRKCD, PRKCH, PRKD1, PRKD2, PTGES3, RAB17, RAB22A, RAB25, RAB31, RAB36, RAB3B, RAB40B,
RAB8A, RACK1, RALBP1, RASA1, RASSF2, RGL2, RGS19, RHOB, RND1, RP11-284E20.1, RSU1, RYK, SMAD2, SMURF2, SNX17, SNX5, SRC, SRF, STAP2, STAT4, TFG, TIAM1, TMED1, TNFRSF1A, TNFRSF21,
TRIM38, TULP3, VOPP1, WNK1, YES1
